# Allergic autoimmune thyroiditis

Organism: Homo sapiens
Source: Enrichr library Rare Diseases AutoRIF ARCHS4 Predictions
Set type: genes associated with a disease
Resource: https://amp.pharm.mssm.edu/geneshot/

Genes (200):
PIK3AP1, MYD88, NFKB2, ARID5A, ADORA2A, ARHGAP45, SQOR, LCP1, CYTH1, PML, CD53, PARP14, SLC15A3, HCLS1, HELZ2, GPR132, CEBPB, TYROBP, HLA-B, TEP1, RIPK1, ANXA11, RHBDF2, TLR2, CCR5,
ARHGAP30, PLEKHO2, LILRB1, AP5B1, SIRPA, MAPKAPK2, GNAI2, SBNO2, SECTM1, VASP, SIGLEC1, TGFB1, TNFRSF14, SLAMF7, CD68, SOCS1, GAK, CYTH4, RPS6KA1, ADA2, PARP10, IL17RA, IRF7, HLA-E, SUN2,
ADGRE2, LILRB3, ZC3H12A, TNIP1, TMEM127, PRKCD, LSP1, BCL3, MVP, PPP1R18, NPL, RAPGEF1, DHX58, WIPF1, MX2, MYO1G, EHD1, PIM3, CTSH, CD163, PPM1M, ZNFX1, LILRA6, NCF1, TRAF1,
GRAMD1A, OGFR, PLCB2, STAT6, TRIM25, MSC, PLAUR, C5AR1, OSCAR, ACSL1, GRN, LILRB2, CYBA, TNFAIP8, APOBR, IL1RN, CTSZ, MGAT1, THEMIS2, SMAP2, EHBP1L1, PFKFB3, OAS2, SPHK1, FGR,
MAN2B1, IL10RA, FCER1G, ELF4, DTX3L, SPI1, ARRB2, PIK3R5, LYN, TNFRSF1B, IFI30, TYMP, ICAM1, RHOG, LCP2, STK40, CCR1, NINJ1, NOD2, MMP19, LGALS9, NCF2, CD274, RIN3, GMIP,
SHFL, ARAP1, SIGLEC9, HLA-A, TLR8, SUSD6, GBP2, EMILIN2, STXBP2, RASSF5, CMPK2, IL4R, AMPD3, LILRB4, RELB, KLF13, NFKB1, GPSM3, VAV1, IRF9, MYO9B, ITGAX, AKNA, FERMT3, IFNGR2,
NLRC5, CD4, STX11, NCKAP1L, FCGRT, ELL, PTPN6, RNF19B, SLC43A2, AOAH, TAP1, APOL6, UNC93B1, IL6R, LRP10, EFHD2, FOSL2, WAS, TICAM1, ADGRE5, TNFAIP2, HCK, FMNL1, MOB3C, LITAF,
PSAP, IRF1, CTSS, ADCY7, PILRA, C3AR1, PLEKHO1, ARHGAP27, GPR84, TCIRG1, PARP12, TBC1D2B, ARHGAP4, ARHGEF1, SH3BP1, CASP4, KCNQ1, ISG20, TOM1, IRF5, C1QC, SOCS3, ADAM8, LAPTM5, TBXAS1
